Organism: Homo sapiens
Source: CellMarker 2.0
Tissue: Kidney
Condition: Corticotroph tumor

Marker genes (6):
- CD3E (CD3 epsilon subunit of T-cell receptor complex): experiment (PMID 33773184)
- CD2 (CD2 molecule): experiment (PMID 33773184)
- PTPRC (protein tyrosine phosphatase receptor type C): experiment (PMID 33773184)
- CD3D (CD3 delta subunit of T-cell receptor complex): experiment (PMID 33773184)
- CCL5 (C-C motif chemokine ligand 5): experiment (PMID 33773184)
- NKG7 (natural killer cell granule protein 7): experiment (PMID 33773184)

Cell type: Natural killer cell, Kidney, Corticotroph tumor
Cell Ontology: CL:0000623
Papers: A human ACTH-secreting corticotroph tumoroid model: Novel Human ACTH-Secreting Tumor Cell in vitro Model. EBioMedicine 2021 (PMID 33773184)
